# positive regulation of cell cycle process

Organism: Homo sapiens
Source: Harmonizome dataset GO Biological Process Annotations 2015
Set type: biological process

Any process that increases the rate, frequency or extent of a cellular process that is involved in the progression of biochemical and morphological phases and events that occur in a cell during successive cell replication or nuclear replication events. (Gene Ontology, GO_0090068)

Genes (221):
AIF1, ANKRD17, ANXA1, APEX1, APP, ATM, ATRX, AURKA, AURKB, AURKC, BECN1, BRCA1, BRD4, BTC, CAMK2B, CASP2, CCAR2, CCN2, CCND1, CD28, CDC25B, CDC42, CDC45, CDC6, CDC7,
CDK10, CDK2, CDK4, CDK5R1, CDKN1A, CDKN1B, CENPV, CIT, COP1, CRADD, CRLF3, CSPP1, CUL3, CUL4A, CUL4B, CXCR5, CYP1A1, DAB2IP, DAZL, DBF4B, DDX3X, DLGAP5, DMRT1, DRD2, DRD3,
DYNC1LI1, E2F7, E2F8, ECT2, EDN1, EDN3, EGF, EPGN, EREG, ESPL1, FAP, FGF8, GATA6, GEN1, GIPC1, GML, GTSE1, HMGA2, HOXA13, ID2, IGF1, IGF1R, IGF2, IL1A, IL1B,
INO80, INS, INSM1, INSR, KCNA5, KIF14, KIF23, KIF3B, LRP5, LSM10, LSM11, MAD2L1, MAP10, MDM2, MED1, MED25, MEPCE, MRGPRX2, MSX1, MSX2, MTBP, MUC1, MYBBP1A, MYOG, NDRG1,
NEUROG1, NPM2, NSMCE2, NUDT16, NUSAP1, OR1A2, OR2A4, PBX1, PCID2, PDGFB, PDGFRB, PHIP, PHOX2B, PIDD1, PIWIL2, PKD2, PKN2, PKP4, PLCB1, PLK1, PLK4, PLRG1, PML, PPP1R1C, PRDM9,
PRKACA, PRKCE, PROX1, PSMA1, PSMA2, PSMA3, PSMA4, PSMA5, PSMA6, PSMA7, PSMA8, PSMB1, PSMB10, PSMB11, PSMB2, PSMB3, PSMB4, PSMB5, PSMB6, PSMB7, PSMB8, PSMB9, PSMC1, PSMC2, PSMC3,
PSMC4, PSMC5, PSMC6, PSMD1, PSMD10, PSMD11, PSMD12, PSMD13, PSMD14, PSMD2, PSMD3, PSMD4, PSMD5, PSMD6, PSMD7, PSMD8, PSMD9, PSME1, PSME2, PSME3, PSME4, PSMF1, PTEN, RAB11A, RACGAP1,
RAD51B, RAD51C, RB1, RCC2, RGCC, RHNO1, RHOA, RNF112, ROCK2, RPS27A, RRP8, RXFP3, SH2B1, SIN3A, SIRT2, SMC5, SOX15, SOX4, SPAST, SSTR5, STXBP4, SVIL, TAS1R2, TAS2R13, TGFA,
TGFB1, TMOD3, TNF, TP53, TPR, TRIAP1, UBA52, UBB, UBC, UBE2B, UBE2C, UBE2E2, UHRF2, USP19, VPS4B, WIZ, WNT10B, WNT4, WNT5A, XRCC3, ZNF16

Link: http://amigo.geneontology.org/amigo/term/GO:0090068
